GO term: interleukin-27 receptor activity
Species: Mus musculus
Database: Gene Ontology annotations
Description: Combining with interleukin-27 and transmitting the signal from one side of the membrane to the other to initiate a change in cell activity.
Identifier: GO:0045509
Synonyms: IL-27 receptor activity; IL-27R
Parent terms: is a interleukin-17 receptor activity
Aspect: molecular function
Evidence codes: IBA biological aspect of ancestor; IDA direct assay; IEA electronic annotation; ISO sequence orthology

Genes annotated directly (2):
- Il27ra (interleukin 27 receptor, alpha): enables, IDA PMID:12121660; IBA
- Il6st (interleukin 6 signal transducer): enables, IEA; ISO
